Organism: Homo sapiens
Source: Enrichr library lncHUB lncRNA Co-Expression
Set type: genes whose expression correlates most with the named gene across public RNA-seq samples
Resource: https://amp.pharm.mssm.edu/lnchub/

Genes (100):
C10orf90 PCDHGA7 MGAT5B MXI1 UBL3 ANKFY1 PCDHGA12 RTL6 GPM6B HIPK2 TYR MIEF1 DIPK1C FBXW11 NKAIN3 TPP1 CC2D2A PHLPP1 MITF TRIB2 GPR137B SPIRE1 MMP17 MAPK1 SLC24A5
SOX6 SNCA SOX10 DENND5A FMN1 QKI MYO10 TEKTIP1 P2RX7 SLC35B4 PFKM PCDHGB3 PCDHGA8 CRACD MICAL3 CDK2 PPT2 NRG3 DAAM2 PCDHGB5 TECPR2 PMEL ABR DSTYK ARNT2
SPAG9 PCDHGA4 ATP6V0A1 SEMA6A GPR143 TYRO3 CLASP2 TTYH2 CABLES1 LZTS1 MAPRE2 PKNOX2 PCDHGA3 PAX3 VAT1 DENND5B DOCK7 IGSF11 MFSD12 EGLN1 NLGN1 PCDHGB4 PAG1 AGPAT1 ANK2
EDNRB MAP4 IP6K1 HPS4 EFR3B PHACTR1 MYEF2 GPR19 SLITRK2 PCDHGC3 MDGA2 CLCN6 DNAJC18 STX7 CEP295NL CA14 MYO5A APC SRGAP2B SLC45A2 DIP2C SIRPA TBC1D16 MLANA ITPKB

Set: SEMA6A-AS2
